Organism: Homo sapiens
Source: DISEASES (Jensen lab), knowledge channel; confidence from 1 to 5

Genes annotated directly (2):
- SMARCA4 (SWI/SNF related BAF chromatin remodeling complex subunit ATPase 4): confidence 5, MedlinePlus
- SMARCB1 (SWI/SNF related BAF chromatin remodeling complex subunit B1): confidence 5, MedlinePlus

Term: atypical teratoid rhabdoid tumor
A brain cancer that is usually located in the brain, but can occur anywhere in the central nervous system.
Identifier: DOID:2129
Synonyms: ATRT; atypical teratoid/rhabdoid tumour; atypical teratoid tumor; rhabdoid tumor of the CNS; rhabdoid tumour of the CNS
Parent terms: is a brain cancer; is a teratoma; is a rhabdoid cancer
